# negative regulation of cell cycle

Organism: Canis lupus familiaris
Source: Gene Ontology annotations
Aspect: biological process
Evidence codes: IBA biological aspect of ancestor; IEA electronic annotation; ISS sequence or structural similarity

Any process that stops, prevents or reduces the rate or extent of progression through the cell cycle.

Genes annotated directly (5):
- GMNN (geminin DNA replication inhibitor): involved in, IBA; IEA
- NR4A1 (nuclear receptor subfamily 4 group A member 1): involved in, ISS
- NUPR1 (nuclear protein 1, transcriptional regulator): involved in, IBA; IEA
- NUPR2 (nuclear protein 2, transcriptional regulator): involved in, IBA; IEA
- TGFB1 (transforming growth factor beta 1): involved in, IEA; ISS

Genes annotated directly: involved in, IEA (20):
BMP4, TAF6, MEN1, BRINP3, RRP8, CDKN1A, PPP1R13B, TSC22D2, BRINP2, BRINP1, RHOB, BMP7, GMNC, TENT5B, CDK6, MCIDAS, DSP, GATA3, TP53I13, TP53BP2

Further genes annotated to more specific terms (173):
A0A8I3P4A2, A0A8I3P6F9, A0A8I3Q402, A0A8I3S1N2, ABRAXAS1, ACVR1, ANGEL2, APBB2, APC, ATF2, ATF5, ATM, ATR, ATRIP, BABAM1, BABAM2, BAZ1B, BIRC5, BLM, BRCA1, BRSK1, BUB1, BUB1B, CCND1, CCNF,
CCP110, CDC5L, CDC6, CDC7, CDK1, CDK5RAP2, CDK5RAP3, CDKN1B, CDKN1C, CDKN2B, CDKN2D, CDT1, CENATAC, CHEK1, CHEK2, CHFR, CHMP2A, CHMP4C, CLOCK, CLSPN, CTNNB1, DACT1, DCUN1D3, DLG1, DMRT1,
DNA2, DONSON, DOT1L, DTL, DTX3L, E2F1, E2F7, E2F8, EME1, ETAA1, FAM107A, FANCD2, FBXO43, FBXO5, FOXN3, FOXO4, FUNDC2, FZD3, GAS1, GPER1, GPR132, GPR15LG, GTPBP4, H2AX, HASPIN,
HECA, HEXIM2, HINFP, HORMAD1, HORMAD2, HUS1, IER3, IK, INHBA, INIP, INTS3, INTS7, KANK2, KAT2A, KLHL22, KNTC1, LOC100684931, LOC100687713, LOC119877459, LOC610150, MACROH2A1, MAD1L1, MAD2L1, MAD2L1BP, MAP3K20,
MDC1, MEIOC, MOS, MRE11, MRNIP, MUS81, NABP1, NABP2, NAE1, NANOS2, NBN, NEK11, NEK2, NHERF1, NME6, NOP53, ORC1, PABIR3, PDIK1L, PITPNM1, PKMYT1, PLK1, PLK3, POC5, PPP1R10,
PRKDC, PTEN, PTPN3, RAD1, RAD17, RAD21, RAD9A, RB1, RBL1, RBL2, RBM14, RBM46, RFWD3, RGCC, RHNO1, RINT1, SAXO6, SDE2, SKA3, SPDL1, TAOK2, TEX14, TICRR, TIMELESS, TIPIN,
TMEM67, TNF, TOM1L1, TOPBP1, TP53BP1, TPR, TRIP13, TSNAX, TTK, UIMC1, USP28, USP44, VPS4A, WAPL, WEE1, ZFP36L1, ZFYVE19, ZNF207, ZNF655, ZNF830, ZW10, ZWILCH, ZWINT

Identifier: GO:0045786
Synonyms: down regulation of progression through cell cycle; down-regulation of progression through cell cycle; downregulation of progression through cell cycle; negative regulation of cell cycle progression; negative regulation of progression through cell cycle
Parent terms: is a negative regulation of cellular process; is a regulation of cell cycle
Regulates: negatively regulates cell cycle
Child terms with annotated genes: negative regulation of cell cycle process (166); negative regulation of mitotic cell cycle (131); negative regulation of meiotic cell cycle (13)
